P00022 General transcription by RNA polymerase I
Mus musculus, miEAA, miRWalk Pathways mature

microRNAs (3):
mmu-miR-181a-5p mmu-miR-362-5p mmu-miR-17-5p
